# overhydrated hereditary stomatocytosis

Organism: Mus musculus
Source: Alliance of Genome Resources disease annotations
Evidence codes: IEA electronic annotation

A macrocytic anemia characterized by macrocytic hemolytic anemia and monovalent cation leak from red blood cells that has material basis in heterozygous mutation in the RHAG gene on chromosome 6p12.3.

Associated genes (1):
- Rhag (Rh associated glycoprotein): implicated via orthology, IEA based on RHAG (Hsa)

Identifier: DOID:0111562
Synonyms: OHS; OHST; potassium-sodium disorder of erythrocyte; Stomatocytosis I
Parent terms: is a autosomal dominant disease; is a macrocytic anemia; is a congenital hemolytic anemia; is a inherited metabolic disorder; is a Acid-Base Imbalance
